Organism: Homo sapiens
Source: Harmonizome dataset GO Biological Process Annotations 2025
Set type: biological process
Association: gene-biological process associations from curated gene annotations
Measurement: association by literature curation

Genes (8):
- AGO1 (argonaute RISC component 1)
- AGO2 (argonaute RISC catalytic component 2)
- AGO3 (argonaute RISC catalytic component 3)
- AGO4 (argonaute RISC component 4)
- CNOT6 (CCR4-NOT transcription complex subunit 6)
- CNOT7 (CCR4-NOT transcription complex subunit 7)
- CNOT8 (CCR4-NOT transcription complex subunit 8)
- MOV10 (Mov10 RNA helicase)

Gene list: miRNA-mediated gene silencing by mRNA destabilization
Link: http://amigo.geneontology.org/amigo/term/GO:0035279
